# post-embryonic camera-type eye morphogenesis (GO:0048597)

Organism: Rattus norvegicus
Source: miEAA, GO Annotations indirect mature

microRNAs (1):
- rno-miR-29a-3p
